Set: digestive tract morphogenesis
Species: Homo sapiens
Database: Harmonizome dataset GO Biological Process Annotations 2023
Description: The process in which the anatomical structures of the digestive tract are generated and organized. The digestive tract is the anatomical structure through which food passes and is processed. (Gene Ontology, GO_0048546)
Link: http://amigo.geneontology.org/amigo/term/GO_0048546
Set type: biological process
Association: gene-biological process associations from curated gene annotations
Measurement: association by literature curation

Genes (16):
- AGR2 (anterior gradient 2, protein disulphide isomerase family member)
- BBS7 (Bardet-Biedl syndrome 7)
- EPHB3 (EPH receptor B3)
- FGFR2 (fibroblast growth factor receptor 2)
- FOXF1 (forkhead box F1)
- GLI1 (GLI family zinc finger 1)
- ID2 (inhibitor of DNA binding 2)
- LOC105371045
- NIPBL (NIPBL cohesin loading factor)
- PDGFRA (platelet derived growth factor receptor alpha)
- RBPMS2 (RNA binding protein, mRNA processing factor 2)
- SIX2 (SIX homeobox 2)
- SOX11 (SRY-box transcription factor 11)
- SOX17 (SRY-box transcription factor 17)
- STRA6 (signaling receptor and transporter of retinol STRA6)
- TCF21 (transcription factor 21)
